Transcription factor: VDR (vitamin D receptor)
Species: Homo sapiens
Database: ChEA3 tissue library, pancreas
Content: genes co-expressed with the factor in samples of this tissue

Co-expressed genes (300):
ACY3, MISP, MYO1A, CES2, PKP3, ANO9, PLCB3, TRIM15, TRIM26, TMEM150B, CRACDL, PML, NR1I2, MVP, DNM2, RNF43, PHGR1, BTNL3, ZBTB7A, LGALS9, POGLUT2P1, GRK2, TTC7A, ELMO3, MARK2,
TLX1, DGKZ, STXBP2, VWA2, SULT1A3, MUC2, OSBPL5, EFHD2, TJP3, LRFN4, CTDSP1, HSD11B2, ADCK5, FZR1, C17orf78, ITPK1, JUP, MGLL, MYH14, CCDC9, FUT3, MAP3K11, CNKSR1, BOLA3P3, MED15,
GNA15, EFNB1, VARS2, EPN1, FBXL6, CCL25, MOGAT2, GPA33, PTK6, CYP4F12, CDX1, RPS29P12, XPNPEP2, ATP2C2, SFN, TRABD, ALDH16A1, OXER1, ESRRA, SULT1A2, NUP62, APOBR, CDK11B, NAPRT, SHKBP1,
SF3A2, LTBR, EVPL, NBL1, CDHR5, EPHB3, MYO15B, TBC1D10B, CAPN1, SLC35C1, RABEP2, RP11-77K12.7, PLEK2, DGAT1, GSDMD, RBMY2TP, RNPEPL1, CAPN5, HGS, SULT2B1, RNF31, FHIP1B, SLC8B1, DTX2, TNS4,
ARHGAP27, SACK1E, TLDC2, OR2G1P, RIPK3, SSH3, HECTD3, LIME1, PTK2B, IRF7, NIBAN2, CNOT12, HSH2D, BRF1, SEMA4A, SH2D3A, ALDH3B1, TRIM54, PRXL2B, ANKRD11, ATP6V0CP1, ADAM15, UNC13D, EPN3, TRIM56,
C6orf132, TNFSF13, STING1, KRT20, KLK15, CH17-39B16.5, IKBKE, NOS2, IQANK1, ZNF511-PRAP1, CLIC3, PRR5, RARG, REXO1, SLC7A9, IL17RE, RP11-281B1.2, CORO2A, MT-ND4, FBP1, ZNF213, BAIAP2L2, RP5-979D14.1, FOXQ1, LGALS3BP,
ZYX, GGT6, PLA2G4F, DGKA, TRIOBP, ADAP1, PTPRO, DDX51, B3GNT3, PROM2, OGFR, CD82, CBLC, RP11-379K17.9, PRKCD, ARHGAP1, MT-ATP6, IRF9, LLGL2, BTNL8, TRMT61A, POLRMT, MAPK3, AMN, DGKQ,
ABHD17A, SLC67A1, SACK1H, PSD4, SERINC2, RP11-54I5.1, TRIM47, TMPRSS4, BRAT1, ZGPAT, SLC52A3, CAPN15, CC2D1A, CAPG, RHBDF2, TKFC, XDH, SBNO2, PPIL2, SIRT7, MED25, TSNARE1, CARD10, MROH6, FUT6,
CEACAM1, MLXIP, TMC6, HDAC7, SH3RF2, TMCO4, RP11-253I19.4, CEP170B, CDK18, NUMA1, LAD1, ZNF526, ZBTB7B, AOC1, SLX1A, HDAC10, NCAPH2, PLPP2, ANKRD22, ARAP3, GNA11, CCL15, TEP1, C3orf85, FBLIM1,
MPND, PRR12, VILL, FKBP8, SLC37A1, CDC42BPG, PHETA2, KCNQ1, TRIM29, LRCH4, DIS3L2, MALRD1, ABTB1, PCSK4, WDR90, BCL2L14, PPP1R13B, TRIM11, PACS2, PRAP1, MT-ND4L, ATG2A, SMPD3, DUS1L, GRTP1,
ZNFX1, NOD1, SAMD10, RRAS, GIPC1, DQX1, CUX1, ASTL, BCL3, AC010086.1, DHX34, FCSK, ZNF707, CAPN10, EML3, MAP3K6, MROH1, MT-CO1, MIB2, OAS1, PARP12, GJB4, UBALD1, PRKD2, SLC23A3,
RP11-438E8.2, DHX58, HSF1, SH3BP1, EPB41L1, MLKL, SLC12A9, RP11-407N8.4, ABHD17C, AGAP9, SCRIB, RFX1, MT-ND5, TRADD, SHARPIN, DCAF15, SPPL2B, SLC2A4RG, DNPEP, UBE2V2P1, CRYBG2, MNT, NXPH4, MMEL1, RP11-680G24.4
